# Wolfram syndrome

Organism: Homo sapiens
Source: Alliance of Genome Resources disease annotations
Evidence codes: IAGP association of genotype and phenotype; IEA electronic annotation

A syndrome that is characterized by diabetes mellitus, optic atrophy, and deafness.

Associated genes (2):
- MT-ND1 (mitochondrially encoded NADH dehydrogenase 1): implicated, IAGP PMID:9309689
- WFS1 (wolframin ER transmembrane glycoprotein): implicated via orthology, IEA based on wfs1b (Dre) | implicated, IAGP PMID:9771706

Further genes annotated to more specific terms (1):
CISD2

Identifier: DOID:10632
Synonyms: diabetes insipidus and mellitus with optic atrophy and deafness; diabetes insipidus, diabetes mellitus, optic atrophy, and deafness; DIDMOAD; DIDMOAD syndrome; DIDMOADUD; WFS
Parent terms: is a Deaf-Blind Disorders; is a Hereditary Optic Atrophies; is a diabetes insipidus; is a type 1 diabetes mellitus
Child terms with annotated genes: autosomal dominant Wolfram syndrome (1); Wolfram syndrome 1 (1); Wolfram syndrome 2 (1)
